congenital bile acid synthesis defect 5
Homo sapiens, GenCC gene-disease validity submissions

Identifier: MONDO:0014564

Genes (1):
- ABCD3 (ATP binding cassette subfamily D member 3): limited (autosomal recessive, Ambry Genetics); limited (autosomal recessive, ClinGen) PMID:10551832 PMID:16344115; limited (unknown, Labcorp Genetics (formerly Invitae)) PMID:1301993 PMID:9199576; moderate (autosomal recessive, PanelApp Australia) PMID:25168382
